Transcription factor: ZNF763 (zinc finger protein 763)
Species: Homo sapiens
Database: ChEA3 tissue library, lung
Content: genes co-expressed with the factor in samples of this tissue

Co-expressed genes (300):
INKA2, RP11-176H8.3, PABIR3, H2AZP3, RP11-753C18.8, ZNF660, RP11-488C13.1, GCNA, MRPL49P1, LCTL, RTP1, RP13-104F24.3, RP11-6J24.3, CH507-9B2.9, GNL2, VPS33B, RPS23P6, HDAC6, KDM2B, CHCHD5, AIPL1, KARS1P3, KRTAP9-6, ASB11, ZNF611,
RP11-483G21.3, GPRASP3, TERF1P5, HTR7P1, TRIM63, RPL29P25, YPEL1, KCNJ11, GRIK1, RABL2B, ZNF148, ELOCP33, DDX51, MTF1, OAZ2, RPL26P37, SPATA31A7, SAC3D1, CTXND1, WFDC8, CACNB3, OSGEP, ARID3B, AC005752.10, KCTD18,
CTD-2063L20.1, SLC13A1, RP11-162A23.5, HAVCR2, THNSL1, GAL3ST1, NCKAP5, ZCCHC9, PRSS27, AC092933.4, ART3, CBX4, FRMPD1, GINS4, ZNF554, CCDC62, PDILT, TNFRSF13B, CASP9, IMP4, MSS51, AC009967.3, RP11-32B5.1, MINDY2, IAPP,
TMEM44, ZNF962P, AC016582.2, PACSIN3, RP11-796G6.1, RP11-77H9.1, HCAR1, MYO18A, BCL2L14, AACS, STX7, SLC35G5, AC022210.2, ZNF347, ZNF724, RPL21P106, AQP6, ZNF431, RP11-270M14.1, KHDC1, PANO1, ZNF283, BCLAF3, LY6G5B, ZNF70,
CLCN3P1, RP1-228H13.1, NPAT, HSPD1P6, HMGB1P39, RP11-566K19.12, AC016712.1, RPL24P2, USP29, FBXL8, RPL13AP3, RP11-451M19.2, CDK19, SLC6A16, RPAIN, NT5DC3, EBPL, DNAJC28, GRAMD4P3, DNAJC5G, AC025335.1, KLHL35, SLC35A3, RPL21P126, CREG2,
FRG2, ACTR1A, CDC42EP2, KIF17, C1QTNF2, PSMD10P2, C2orf15, RP11-382D8.5, BST1, AP000347.2, P3H4, MSH5, RPL15P2, CYP1A2, DNAJC5B, RANBP3, ODAPH, LAT2, LIX1, VKORC1L1, CCDC38, FKBP2, RP11-209M4.1, ZFP82, RP11-731J8.1,
LRRC37A17P, CTC-559E9.6, RETREG2, SLU7, NLRX1, ZNF599, TMEM220, AC110926.4, TSEN54, CLDN16, E2F3P2, RAB42, G6PC2, USP13, NAIF1, SVOP, DDB2, KLHL25, PRORSD1P, AC136616.1, HSFY2, GALNT6, PRELID3A, EXOC3L2, CTD-2542C24.2,
HAP1, RP11-248J23.5, LCAT, POLR2J2, AC005154.7, RBM20, IVD, FNDC4, ZNF101, ACP7, RP11-234A1.1, AUNIP, ZNF275, CHST9, EXOC8, CLHC1, CAPRIN2, AGBL4, NLRP8, NUDT7, TMEM186, CEP112, APAF1, TTLL2, GGT5,
LARP7, RDH13, ACBD7, TGFB1I1, FEM1A, FTLP3, ZNF613, PIGW, RP11-531F16.3, GGA1, FDXACB1, CCDC28A-AS1, ACAN, TNNT2, RP11-305B6.1, RP11-454F8.2, FBXW12, CMBL, TMPRSS12, CLN3, SLC25A16, TTPAL, PRND, HOGA1, VENTXP4,
MLIP, ALG9, UEVLD, SPOP, LHFPL5, ZNF689, HSP90AB7P, RP11-492M23.2, RP11-722G7.1, MPV17L, SIX3, BOLL, PDZD7, RRAS, VRK3, SSX1, CCDC74BP1, ZNF544, NDUFA6, CASQ2, KRABD3, SLAMF6, SPRYD4, MOCOS, IMMP1L,
SPATA31C1, DENND5B, TREML2, UBXN11, ZNF257, GTF3C4, USP9YP3, LRTM2, ZNF8, GS1-309P15.4, RPL32P3, HAUS3, LSM11, NMUR1, TRAPPC2L, SHE, AMPD3, DNAJC24, LRRC57, MTRF1, MARVELD3, ZNF418, RPS3AP44, ARHGAP33, RHOBTB3,
NIPAL3, RMND5B, ARL16, NIPAL1, PCSK7, CNPY4, CIBAR1P2, P2RX6, MPLKIP, CMC4, RP11-33O4.2, LNX2, SLC30A8, KCNG4, RP11-266I3.1, LRRC25, RP11-480I12.9, DGCR6, LACTB, RP11-1348G14.1, NOM1, RP11-820K3.3, MPP4, RP11-574F21.3, SCNM1
